# aorta

Organism: Homo sapiens
Source: Harmonizome dataset TISSUES Curated Tissue Protein Expression Evidence Scores
Set type: tissue
Association: protein-tissue associations by integrating evidence from manual literature curation
Measurement: association by literature curation

The great arterial trunk that carries blood from the heart to be distributed by branch arteries through the body. (BRENDA Tissue and Enzyme Source Ontology, BTO_0000135)

Genes (124):
- A2M (alpha-2-macroglobulin)
- AEBP1 (AE binding protein 1)
- AGER (advanced glycosylation end-product specific receptor)
- ANGPT4 (angiopoietin 4)
- ANGPTL4 (angiopoietin like 4)
- ANTXR2 (ANTXR cell adhesion molecule 2)
- APBB2 (amyloid beta precursor protein binding family B member 2)
- ARHGAP17 (Rho GTPase activating protein 17)
- ARNT (aryl hydrocarbon receptor nuclear translocator)
- ATP6AP2 (ATPase H+ transporting accessory protein 2)
- C1GALT1C1 (C1GALT1 specific chaperone 1)
- C1QTNF3 (C1q and TNF related 3)
- CALD1 (caldesmon 1)
- CCL18 (C-C motif chemokine ligand 18)
- CCL23 (C-C motif chemokine ligand 23)
- CCN2 (cellular communication network factor 2)
- CDH13 (cadherin 13)
- CDK5RAP3 (CDK5 regulatory subunit associated protein 3)
- CLCN2 (chloride voltage-gated channel 2)
- CLCN3 (Cl-/H+ antiporter 3)
- CLCN5 (Cl-/H+ antiporter 5)
- CLCN6 (Cl-/H+ antiporter 6)
- CNN1 (calponin 1)
- COG6 (component of oligomeric golgi complex 6)
- COMMD6 (COMM domain containing 6)
- COPB1 (coat protein complex I subunit beta 1)
- CRISPLD1 (cysteine rich secretory protein LCCL domain containing 1)
- CSRP2 (cysteine and glycine rich protein 2)
- CTHRC1 (collagen triple helix repeat containing 1)
- CTNNBL1 (catenin beta like 1)
- CYP4X1 (cytochrome P450 family 4 subfamily X member 1)
- DIMT1 (DIM1 rRNA methyltransferase and ribosome maturation factor)
- DNAJB6 (DnaJ heat shock protein family (Hsp40) member B6)
- DNAJC13 (DnaJ heat shock protein family (Hsp40) member C13)
- DPP8 (dipeptidyl peptidase 8)
- DROSHA (drosha ribonuclease III)
- EGLN1 (egl-9 family hypoxia inducible factor 1)
- EGLN3 (egl-9 family hypoxia inducible factor 3)
- EIF2A (eukaryotic translation initiation factor 2A)
- EIF3K (eukaryotic translation initiation factor 3 subunit K)
- EIF3L (eukaryotic translation initiation factor 3 subunit L)
- ELP5 (elongator acetyltransferase complex subunit 5)
- ENOPH1 (enolase-phosphatase 1)
- FBN2 (fibrillin 2)
- FKBP5 (FKBP prolyl isomerase 5)
- FLNB (filamin B)
- FN1 (fibronectin 1)
- GFM2 (GTP dependent ribosome recycling factor mitochondrial GFM2)
- GLB1L2 (galactosidase beta 1 like 2)
- GLT8D1 (glycosyltransferase 8 domain containing 1)
- GNPDA2 (glucosamine-6-phosphate deaminase 2)
- GRHPR (glyoxylate and hydroxypyruvate reductase)
- GSTM1 (glutathione S-transferase mu 1)
- HM13 (histocompatibility minor 13)
- INPP5F (inositol polyphosphate-5-phosphatase F)
- INTS4 (integrator complex subunit 4)
- ITGA11 (integrin subunit alpha 11)
- ITGAV (integrin subunit alpha V)
- KCNMA1 (potassium calcium-activated channel subfamily M alpha 1)
- KCNMB1 (potassium calcium-activated channel subfamily M regulatory beta subunit 1)
- KCTD10 (potassium channel tetramerization domain containing 10)
- KLHDC1 (kelch domain containing 1)
- LAS1L (LAS1 like ribosome biogenesis factor)
- LIN37 (lin-37 DREAM MuvB core complex component)
- LRP10 (LDL receptor related protein 10)
- LTAP1 (lipid transport auxiliary protein 1)
- MCAM (melanoma cell adhesion molecule)
- MCCC1 (methylcrotonyl-CoA carboxylase subunit 1)
- MCOLN1 (mucolipin TRP cation channel 1)
- MINDY3 (MINDY lysine 48 deubiquitinase 3)
- MORF4 (mortality factor 4 (pseudogene))
- MS4A6A (membrane spanning 4-domains A6A)
- MSTO1 (misato mitochondrial distribution and morphology regulator 1)
- MYEF2 (myelin expression factor 2)
- MYL6 (myosin light chain 6)
- NOB1 (NIN1 (RPN12) binding protein 1 homolog)
- NOTCH1 (notch receptor 1)
- NSUN3 (NOP2/Sun RNA methyltransferase 3)
- ORMDL2 (ORMDL sphingolipid biosynthesis regulator 2)
- PDGFD (platelet derived growth factor D)
- PGM2 (phosphoglucomutase 2)
- PGR (progesterone receptor)
- PHLDB2 (pleckstrin homology like domain family B member 2)
- PLCD1 (phospholipase C delta 1)
- PLEKHA8P1 (pleckstrin homology domain containing A8 pseudogene 1)
- PLOD2 (procollagen-lysine,2-oxoglutarate 5-dioxygenase 2)
- POGK (pogo transposable element derived with KRAB domain)
- PPP1R14A (protein phosphatase 1 regulatory inhibitor subunit 14A)
- PPP4R3A (protein phosphatase 4 regulatory subunit 3A)
- PROM1 (prominin 1)
- PSMC6 (proteasome 26S subunit, ATPase 6)
- PTGIS (prostaglandin I2 synthase)
- PTPRG (protein tyrosine phosphatase receptor type G)
- RIPK3 (receptor interacting serine/threonine kinase 3)
- RPA1 (replication protein A1)
- RPL5 (ribosomal protein L5)
- SAMD1 (sterile alpha motif domain containing 1)
- SAMD9 (sterile alpha motif domain containing 9)
- SCPEP1 (serine carboxypeptidase 1)
- SEC23IP (SEC23 interacting protein)
- SECISBP2L (SECIS binding protein 2 like)
- SHROOM3 (shroom family member 3)
- SLC40A1 (solute carrier family 40 member 1)
- SMOC2 (SPARC related modular calcium binding 2)
- SPTAN1 (spectrin alpha, non-erythrocytic 1)
- SSBP3-AS1 (SSBP3 antisense RNA 1)
- STOML1 (stomatin like 1)
- TAGLN (transgelin)
- TCEAL3 (transcription elongation factor A like 3)
- TCERG1 (transcription elongation regulator 1)
- TDRKH (tudor and KH domain containing)
- THBS1 (thrombospondin 1)
- TJP2 (tight junction protein 2)
- TRMT1L (tRNA methyltransferase 1L)
- TRPV4 (transient receptor potential cation channel subfamily V member 4)
- TSC2 (TSC complex subunit 2)
- TWF2 (twinfilin actin binding protein 2)
- TWSG1 (twisted gastrulation BMP signaling modulator 1)
- USP16 (ubiquitin specific peptidase 16)
- VCAN (versican)
- VIRMA (vir like m6A methyltransferase associated)
- VKORC1 (vitamin K epoxide reductase complex subunit 1)
- WDR41 (WD repeat domain 41)
- ZC3H15 (zinc finger CCCH-type containing 15)
